# MECLOFENAMATE SODIUM

Organism: Homo sapiens
Source: DSigDB
Evidence: approved drug, ChEMBL activity

Targets (4):
- CYP2C9 (cytochrome P450 family 2 subfamily C member 9): Potency 7943.3 nM; AC50 7943.28 nM
- CYP3A4 (cytochrome P450 family 3 subfamily A member 4): Potency 19952.6 nM; Potency 25118.9 nM
- GMNN (geminin DNA replication inhibitor): Potency 14125.4 nM
- HIF1A (hypoxia inducible factor 1 subunit alpha): Potency 10000.0 nM
